Organism: Gallus gallus
Source: Gene Ontology annotations
Aspect: biological process
Evidence codes: IEA electronic annotation

Genes annotated directly: involved in, IEA (7):
ASIP MC1R ZEB2 GIPC1 PMEL ATP7A TYRP1

GO term: positive regulation of melanin biosynthetic process
Any process that activates or increases the rate or extent of the chemical reactions and pathways resulting in the formation of melanin.
Identifier: GO:0048023
Synonyms: positive regulation of melanin anabolism; positive regulation of melanin biosynthesis; positive regulation of melanin formation; positive regulation of melanin synthesis; up regulation of melanin biosynthetic process; up-regulation of melanin biosynthetic process
Parent terms: is a regulation of melanin biosynthetic process; is a positive regulation of secondary metabolite biosynthetic process
Regulates: positively regulates melanin biosynthetic process
